Organism: Xenopus laevis
Source: Alliance of Genome Resources disease annotations
Evidence codes: IEA electronic annotation

Associated genes (1):
- prepl.L (prolyl endopeptidase-like L homeolog): implicated via orthology, IEA based on PREPL (Hsa)

Disease: congenital myasthenic syndrome 22
A congenital myasthenic syndrome characterized by neonatal hypotonia, neonatal feeding problems, and nasal dysarthria and that has material basis in homozygous or compound heterozygous mutation in the PREPL gene on chromosome 2p21.
Identifier: DOID:0080587
Synonyms: CMS22; PREPL DEFICIENCY
Parent terms: is a autosomal recessive disease; is a congenital myasthenic syndrome
